Organism: Mus musculus
Source: miEAA, miRTarBase mature

microRNAs (10):
- mmu-miR-1187
- mmu-miR-1198-5p
- mmu-miR-466a-5p
- mmu-miR-466d-5p
- mmu-miR-466e-5p
- mmu-miR-466i-5p
- mmu-miR-466k
- mmu-miR-466l-5p
- mmu-miR-466p-5p
- mmu-miR-511-3p

microRNA set: Nqo2
